Disease: Pseudohypoaldosteronism type 2E
Species: Homo sapiens
Database: Orphanet rare diseases and associated genes
Identifier: ORPHA:300530
Parent terms: is a Pseudohypoaldosteronism type 2

Associated genes (1):
- CUL3 (cullin 3): disease-causing germline mutation(s), PMID:22073419
